# Cbp80

Organism: Drosophila melanogaster
Source: FlyEnrichr library GO Biological Process 2018
Set type: genes annotated to a Gene Ontology biological process

Genes (56):
CG10466, Prp8, beag, l(1)10Bb, tsu, CG2021, U2A, ncm, c12, BCAS2, Prp19, Rnp4F, CG17768, CG9344, CG8833, CG13625, CG10333, pAbp, CG7747, CG4119, CG1622, CG2063, sqd, Prp3, crn,
Prp39, Prp18, ecd, CG17764, Moca-cyp, Aptx, fand, nito, Tango4, Mfap1, Imp, tra, Usp39, Rox8, spen, caz, ymp, snf, ldbr, CG42724, Srrm234, mago, ubl, Bx42, Spx,
CG44249, trv, cpo, U4-U6-60K, Hel25E, CG10907
